Set: TG(20:4(5Z,8Z,11Z,14Z)/15:0/18:3(9Z,12Z,15Z))
Species: Homo sapiens
Database: Harmonizome dataset HMDB Metabolites of Enzymes
Link: http://www.hmdb.ca/metabolites/HMDB54027
Set type: metabolite
Association: protein-metabolite associations by manual literature curation
Measurement: association by literature curation

Genes (34):
APOA1, APOA4, APOA5, APOB, APOC3, APOE, CD36, CEL, CES1, CETP, CPT1A, CPT1B, CPT2, DGAT1, DGAT2, LIPA, LIPC, LIPE, LIPF, LIPG, LPL, MGLL, MOGAT1, MOGAT2, MOGAT3,
MTTP, P4HB, PLB1, PNLIP, PNLIPRP1, PNLIPRP2, PNPLA3, PNPLA4, SLC27A1
